microRNA set: NPR1
Species: Homo sapiens
Database: miEAA, miRTarBase mature

microRNAs (112):
- hsa-miR-3689a-3p
- hsa-miR-3913-5p
- hsa-miR-4770
- hsa-miR-887-5p
- hsa-miR-4735-5p
- hsa-miR-6874-5p
- hsa-miR-4664-5p
- hsa-miR-6072
- hsa-miR-6883-5p
- hsa-miR-6513-5p
- hsa-miR-6765-3p
- hsa-miR-590-3p
- hsa-miR-455-3p
- hsa-miR-4775
- hsa-miR-665
- hsa-miR-6791-3p
- hsa-miR-940
- hsa-miR-6499-3p
- hsa-miR-3149
- hsa-miR-6727-3p
- hsa-miR-3689b-3p
- hsa-miR-6780a-5p
- hsa-miR-6890-5p
- hsa-miR-944
- hsa-miR-6829-3p
- hsa-miR-6783-3p
- hsa-miR-1976
- hsa-miR-1292-3p
- hsa-miR-3663-5p
- hsa-miR-550a-3-5p
- hsa-miR-483-3p
- hsa-miR-3689c
- hsa-miR-8070
- hsa-miR-541-5p
- hsa-miR-3122
- hsa-miR-6747-3p
- hsa-miR-6785-5p
- hsa-miR-30c-2-3p
- hsa-miR-6746-5p
- hsa-miR-1228-3p
- hsa-miR-6812-5p
- hsa-miR-661
- hsa-miR-6807-5p
- hsa-miR-7106-5p
- hsa-miR-4708-5p
- hsa-miR-4633-3p
- hsa-miR-1228-5p
- hsa-miR-4728-5p
- hsa-miR-4794
- hsa-miR-6771-5p
- hsa-miR-3929
- hsa-miR-7846-3p
- hsa-miR-4722-5p
- hsa-miR-6799-5p
- hsa-miR-608
- hsa-miR-6852-5p
- hsa-miR-664a-5p
- hsa-miR-1273h-5p
- hsa-miR-1247-3p
- hsa-miR-124-3p
- hsa-miR-6819-5p
- hsa-miR-30c-1-3p
- hsa-miR-4327
- hsa-miR-320a-3p
- hsa-miR-1229-5p
- hsa-miR-550a-5p
- hsa-miR-197-5p
- hsa-miR-4478
- hsa-miR-6893-5p
- hsa-miR-1827
- hsa-miR-4701-5p
- hsa-miR-6747-5p
- hsa-miR-6737-5p
- hsa-miR-660-3p
- hsa-miR-1271-3p
- hsa-miR-4651
- hsa-miR-1343-3p
- hsa-miR-6891-3p
- hsa-miR-450a-1-3p
- hsa-miR-6840-3p
- hsa-miR-149-3p
- hsa-miR-4649-3p
- hsa-miR-5692a
- hsa-miR-6131
- hsa-miR-30b-3p
- hsa-miR-6808-5p
- hsa-miR-6088
- hsa-miR-485-5p
- hsa-miR-6134
- hsa-miR-383-3p
- hsa-miR-6788-5p
- hsa-miR-5571-5p
- hsa-miR-4683
- hsa-miR-939-3p
- hsa-miR-4722-3p
- hsa-miR-143-3p
- hsa-miR-6861-5p
- hsa-miR-342-5p
- hsa-miR-5186
- hsa-miR-6851-5p
- hsa-miR-6742-3p
- hsa-miR-6880-5p
- hsa-miR-7160-5p
- hsa-miR-3689d
- hsa-miR-6516-5p
- hsa-miR-3132
- hsa-miR-6884-5p
- hsa-miR-6779-5p
- hsa-miR-3116
- hsa-miR-7977
- hsa-miR-6500-5p
- hsa-miR-4537
